Gene set: Blast_cell
Species: Homo sapiens
Database: Enrichr library Jensen TISSUES
Set type: genes or proteins expressed in a tissue or cell type
Resource: http://tissues.jensenlab.org/

Genes (10):
CD22 ITGA2B ITGB3 KBTBD11 MPL OGN PREB THPO U2AF1 ZRSR2
